response to oxidative stress
Schizosaccharomyces pombe, Gene Ontology annotations

Any process that results in a change in state or activity of a cell or an organism (in terms of movement, secretion, enzyme production, gene expression, etc.) as a result of oxidative stress, a state often resulting from exposure to high levels of reactive oxygen species, e.g. superoxide anions, hydrogen peroxide (H2O2), and hydroxyl radicals.

Identifier: GO:0006979
Parent terms: is a response to stress
Child terms with annotated genes: response to reactive oxygen species (15); cellular response to oxidative stress (40); regulation of mRNA stability involved in response to oxidative stress (3)
Aspect: biological process
Evidence codes: IBA biological aspect of ancestor; IDA direct assay; IEA electronic annotation

Genes annotated directly (4):
- sdj1 (glyoxylase III Sdj1): involved in, IBA
- pof14 (F-box protein Pof14): involved in, IDA PMID:17016471
- rtc5 (V-type ATPase inhibitor and disassembly protein linked to MTOR): involved in, IBA
- tpx1 (thioredoxin peroxidase Tpx1): involved in, IBA

Genes annotated directly: involved in, IEA (5):
- svf2 (ER to Golgi ceramide transport protein, lipocalin superfamily Svf2)
- ctt1 (catalase A)
- svf1 (ER to Golgi ceramide transport protein, lipocalin superfamily Svf1)
- mxr2 (peptide-methionine (R)-S-oxide reductase Mxr2)
- gpx1 (H2O2 scavenger glutathione peroxidase Gpx1)

Further genes annotated to more specific terms (39):
- pap1 (DNA-binding transcription factor, oxidative stress-responsive Pap1/Caf3)
- cmk2 (MAPK-activated protein kinase Cmk2)
- gst3 (glutathione S-transferase Gst3)
- pos5 (NADH kinase Pos5)
- grx3 (CIA machinery monothiol glutaredoxin Grx3)
- SPOM_SPCC4B3.06C (NADPH-dependent FMN reductase)
- oxs1 (oxidative stress transcription coactivator/ribosome recycling protein Oxs1)
- csx1 (RNA-binding protein Csx1)
- SPOM_SPBC3H7.04 (mitochondrial 37S ribosomal protein mS42)
- srk1 (MAPK-activated protein kinase Srk1)
- hsp16 (heat shock protein Hsp16)
- nce103 (carbonate dehydratase)
- pmp20 (thioredoxin-related chaperone Pmp20)
- mak2 (phosphorelay sensor kinase Mak2)
- grx1 (glutaredoxin Grx1)
- plg7 (1-alkyl-2-acetylglycerophosphocholine esterase)
- mxr1 (peptide methionine sulfoxide reductase)
- but1 (thioredoxin family protein But1)
- pdi2 (ER protein disulfide isomerase Pdi2)
- lkh1 (dual-specificity)
- SPOM_SPBC16A3.14 (mitochondrial ribosomal protein subunit S26)
- lon1 (Lon protease)
- grx2 (glutaredoxin Grx2)
- eos1 (N-glycosylation protein)
- srx1 (sulfiredoxin)
- sod1 (superoxide dismutase Sod1)
- cmk1 (calcium/calmodulin-dependent protein kinase Cmk1)
- sro1 (protein sro1)
- sty1 (mitogen-activated protein kinase Sty1)
- bcp1 (thioredoxin peroxidase)
- ptc4 (mitochondrial serine/threonine protein phosphatase PP2C catalytic subunit Ptc4)
- sod2 (manganese superoxide dismutase)
- trx1 (thioredoxin Trx1)
- pgr1 (glutathione reductase Pgr1;glutathione-disulfide reductase Pgr1)
- upf1 (ATP-dependent RNA helicase Upf1)
- tdh1 (glyceraldehyde-3-phosphate dehydrogenase Tdh1)
- upf2 (nonsense-mediated decay protein Upf2)
- trr1 (thioredoxin reductase Trr1)
- uba42 (thiosulfate sulfurtransferase)
